microRNA set: protein localization to cell surface (GO:0034394)
Species: Homo sapiens
Database: miEAA, GO Annotations indirect mature

microRNAs (447):
hsa-let-7a-5p, hsa-let-7b-5p, hsa-let-7c-5p, hsa-let-7d-5p, hsa-let-7e-5p, hsa-let-7f-5p, hsa-let-7g-5p, hsa-let-7i-5p, hsa-miR-1-3p, hsa-miR-100-5p, hsa-miR-101-3p, hsa-miR-103a-3p, hsa-miR-106a-5p, hsa-miR-106b-5p, hsa-miR-1178-3p, hsa-miR-1183, hsa-miR-1184, hsa-miR-1197, hsa-miR-1205, hsa-miR-122-5p, hsa-miR-1226-3p, hsa-miR-122b-5p, hsa-miR-1238-3p, hsa-miR-124-3p, hsa-miR-1247-3p,
hsa-miR-1250-3p, hsa-miR-125a-3p, hsa-miR-125b-5p, hsa-miR-1265, hsa-miR-1272, hsa-miR-128-1-5p, hsa-miR-128-2-5p, hsa-miR-128-3p, hsa-miR-1281, hsa-miR-1283, hsa-miR-129-5p, hsa-miR-1290, hsa-miR-1295b-3p, hsa-miR-1304-3p, hsa-miR-1305, hsa-miR-130b-5p, hsa-miR-132-3p, hsa-miR-1321, hsa-miR-133b, hsa-miR-136-5p, hsa-miR-140-5p, hsa-miR-142-3p, hsa-miR-143-3p, hsa-miR-145-5p, hsa-miR-1468-3p,
hsa-miR-148a-3p, hsa-miR-149-5p, hsa-miR-150-3p, hsa-miR-150-5p, hsa-miR-153-3p, hsa-miR-153-5p, hsa-miR-155-5p, hsa-miR-15a-5p, hsa-miR-15b-5p, hsa-miR-16-5p, hsa-miR-17-3p, hsa-miR-17-5p, hsa-miR-181a-5p, hsa-miR-181b-5p, hsa-miR-181c-5p, hsa-miR-181d-5p, hsa-miR-1827, hsa-miR-183-3p, hsa-miR-186-3p, hsa-miR-186-5p, hsa-miR-18a-5p, hsa-miR-18b-5p, hsa-miR-1909-3p, hsa-miR-190a-3p, hsa-miR-1913,
hsa-miR-1915-5p, hsa-miR-192-3p, hsa-miR-193b-3p, hsa-miR-195-5p, hsa-miR-196a-5p, hsa-miR-196b-5p, hsa-miR-1976, hsa-miR-199a-3p, hsa-miR-199b-3p, hsa-miR-200a-3p, hsa-miR-200a-5p, hsa-miR-200c-3p, hsa-miR-203b-3p, hsa-miR-20a-5p, hsa-miR-20b-5p, hsa-miR-210-5p, hsa-miR-2113, hsa-miR-2115-5p, hsa-miR-214-3p, hsa-miR-214-5p, hsa-miR-216a-3p, hsa-miR-216b-5p, hsa-miR-218-5p, hsa-miR-219a-2-3p, hsa-miR-219b-3p,
hsa-miR-22-3p, hsa-miR-221-3p, hsa-miR-222-3p, hsa-miR-222-5p, hsa-miR-224-3p, hsa-miR-224-5p, hsa-miR-2277-3p, hsa-miR-2392, hsa-miR-23a-3p, hsa-miR-23b-3p, hsa-miR-24-3p, hsa-miR-26a-5p, hsa-miR-26b-5p, hsa-miR-2861, hsa-miR-298, hsa-miR-302a-3p, hsa-miR-302b-3p, hsa-miR-302c-3p, hsa-miR-302c-5p, hsa-miR-302d-3p, hsa-miR-302e, hsa-miR-3074-5p, hsa-miR-30a-5p, hsa-miR-31-5p, hsa-miR-3116,
hsa-miR-3119, hsa-miR-3120-3p, hsa-miR-3127-3p, hsa-miR-3129-5p, hsa-miR-3130-3p, hsa-miR-3143, hsa-miR-3144-3p, hsa-miR-3149, hsa-miR-3156-5p, hsa-miR-3158-5p, hsa-miR-3162-3p, hsa-miR-3165, hsa-miR-3167, hsa-miR-3178, hsa-miR-3183, hsa-miR-3185, hsa-miR-3186-5p, hsa-miR-3187-3p, hsa-miR-3190-3p, hsa-miR-3190-5p, hsa-miR-3202, hsa-miR-320a-3p, hsa-miR-320b, hsa-miR-324-3p, hsa-miR-324-5p,
hsa-miR-329-3p, hsa-miR-331-3p, hsa-miR-335-3p, hsa-miR-335-5p, hsa-miR-34a-3p, hsa-miR-34a-5p, hsa-miR-34b-5p, hsa-miR-34c-3p, hsa-miR-3615, hsa-miR-362-3p, hsa-miR-3646, hsa-miR-3662, hsa-miR-3663-5p, hsa-miR-3667-3p, hsa-miR-3671, hsa-miR-3675-3p, hsa-miR-3681-3p, hsa-miR-3682-3p, hsa-miR-3688-5p, hsa-miR-3691-3p, hsa-miR-370-3p, hsa-miR-372-3p, hsa-miR-373-3p, hsa-miR-375-3p, hsa-miR-376c-3p,
hsa-miR-378a-3p, hsa-miR-378a-5p, hsa-miR-383-3p, hsa-miR-383-5p, hsa-miR-3925-3p, hsa-miR-3926, hsa-miR-3929, hsa-miR-3934-5p, hsa-miR-3941, hsa-miR-3973, hsa-miR-3977, hsa-miR-423-3p, hsa-miR-423-5p, hsa-miR-424-5p, hsa-miR-4252, hsa-miR-4255, hsa-miR-4258, hsa-miR-4262, hsa-miR-4270, hsa-miR-4279, hsa-miR-4284, hsa-miR-4289, hsa-miR-4307, hsa-miR-4421, hsa-miR-4423-3p,
hsa-miR-4433a-3p, hsa-miR-4433b-3p, hsa-miR-4434, hsa-miR-4435, hsa-miR-4441, hsa-miR-4452, hsa-miR-4458, hsa-miR-4466, hsa-miR-4474-3p, hsa-miR-4477a, hsa-miR-4478, hsa-miR-448, hsa-miR-4485-5p, hsa-miR-4494, hsa-miR-4496, hsa-miR-4500, hsa-miR-4505, hsa-miR-4516, hsa-miR-451b, hsa-miR-452-3p, hsa-miR-4531, hsa-miR-4533, hsa-miR-455-3p, hsa-miR-4635, hsa-miR-4643,
hsa-miR-466, hsa-miR-4672, hsa-miR-4680-5p, hsa-miR-4684-5p, hsa-miR-4691-5p, hsa-miR-4698, hsa-miR-4700-3p, hsa-miR-4701-5p, hsa-miR-4705, hsa-miR-4722-5p, hsa-miR-4723-3p, hsa-miR-4727-5p, hsa-miR-4729, hsa-miR-4731-5p, hsa-miR-4735-3p, hsa-miR-4739, hsa-miR-4746-3p, hsa-miR-4749-3p, hsa-miR-4753-3p, hsa-miR-4755-3p, hsa-miR-4756-3p, hsa-miR-4756-5p, hsa-miR-4762-5p, hsa-miR-4763-5p, hsa-miR-4765,
hsa-miR-4768-3p, hsa-miR-4768-5p, hsa-miR-4769-3p, hsa-miR-4770, hsa-miR-4772-3p, hsa-miR-4773, hsa-miR-4786-5p, hsa-miR-4787-5p, hsa-miR-4789-3p, hsa-miR-4790-3p, hsa-miR-4802-3p, hsa-miR-484, hsa-miR-485-5p, hsa-miR-486-5p, hsa-miR-488-3p, hsa-miR-495-3p, hsa-miR-497-5p, hsa-miR-498-5p, hsa-miR-499b-5p, hsa-miR-5004-3p, hsa-miR-501-3p, hsa-miR-5010-3p, hsa-miR-5011-5p, hsa-miR-502-3p, hsa-miR-502-5p,
hsa-miR-506-5p, hsa-miR-5089-5p, hsa-miR-511-5p, hsa-miR-512-3p, hsa-miR-512-5p, hsa-miR-513a-5p, hsa-miR-516a-3p, hsa-miR-516b-3p, hsa-miR-5186, hsa-miR-5195-3p, hsa-miR-519d-3p, hsa-miR-520a-3p, hsa-miR-520b-3p, hsa-miR-520c-3p, hsa-miR-520d-3p, hsa-miR-520e-3p, hsa-miR-520g-3p, hsa-miR-520h, hsa-miR-522-3p, hsa-miR-526b-3p, hsa-miR-532-3p, hsa-miR-539-5p, hsa-miR-542-3p, hsa-miR-544b, hsa-miR-548ae-3p,
hsa-miR-548ah-3p, hsa-miR-548aj-3p, hsa-miR-548aj-5p, hsa-miR-548am-3p, hsa-miR-548aq-3p, hsa-miR-548as-3p, hsa-miR-548aw, hsa-miR-548c-3p, hsa-miR-548f-5p, hsa-miR-548g-3p, hsa-miR-548g-5p, hsa-miR-548j-3p, hsa-miR-548l, hsa-miR-548q, hsa-miR-548s, hsa-miR-548x-3p, hsa-miR-548x-5p, hsa-miR-552-3p, hsa-miR-5580-3p, hsa-miR-5586-3p, hsa-miR-5588-3p, hsa-miR-5589-5p, hsa-miR-559, hsa-miR-5680, hsa-miR-5684,
hsa-miR-5688, hsa-miR-5689, hsa-miR-5690, hsa-miR-5693, hsa-miR-5699-3p, hsa-miR-5703, hsa-miR-574-5p, hsa-miR-5787, hsa-miR-583, hsa-miR-588, hsa-miR-603, hsa-miR-607, hsa-miR-6077, hsa-miR-6079, hsa-miR-6083, hsa-miR-6088, hsa-miR-6089, hsa-miR-6131, hsa-miR-6132, hsa-miR-615-3p, hsa-miR-618, hsa-miR-619-5p, hsa-miR-624-3p, hsa-miR-640, hsa-miR-647,
hsa-miR-6499-5p, hsa-miR-6501-3p, hsa-miR-6504-3p, hsa-miR-6506-5p, hsa-miR-651-3p, hsa-miR-6511b-5p, hsa-miR-6514-3p, hsa-miR-656-5p, hsa-miR-661, hsa-miR-664a-3p, hsa-miR-665, hsa-miR-670-3p, hsa-miR-6717-5p, hsa-miR-6722-3p, hsa-miR-6735-3p, hsa-miR-6746-5p, hsa-miR-6747-3p, hsa-miR-6748-3p, hsa-miR-6749-3p, hsa-miR-675-5p, hsa-miR-6754-5p, hsa-miR-6756-3p, hsa-miR-6759-3p, hsa-miR-6765-3p, hsa-miR-6768-5p,
hsa-miR-6769b-3p, hsa-miR-6770-5p, hsa-miR-6771-3p, hsa-miR-6771-5p, hsa-miR-6778-3p, hsa-miR-6780a-3p, hsa-miR-6781-5p, hsa-miR-6790-3p, hsa-miR-6792-3p, hsa-miR-6799-5p, hsa-miR-6807-5p, hsa-miR-6808-5p, hsa-miR-6811-3p, hsa-miR-6811-5p, hsa-miR-6817-3p, hsa-miR-6817-5p, hsa-miR-6821-3p, hsa-miR-6826-5p, hsa-miR-6830-3p, hsa-miR-6833-3p, hsa-miR-6836-5p, hsa-miR-6841-3p, hsa-miR-6847-3p, hsa-miR-6849-3p, hsa-miR-6873-3p,
hsa-miR-6880-5p, hsa-miR-6881-3p, hsa-miR-6884-5p, hsa-miR-6890-3p, hsa-miR-6893-5p, hsa-miR-6894-3p, hsa-miR-7-5p, hsa-miR-7108-5p, hsa-miR-7110-3p, hsa-miR-7111-3p, hsa-miR-7151-3p, hsa-miR-7152-5p, hsa-miR-7158-3p, hsa-miR-7162-3p, hsa-miR-7162-5p, hsa-miR-744-5p, hsa-miR-764, hsa-miR-767-5p, hsa-miR-7705, hsa-miR-7849-3p, hsa-miR-7850-5p, hsa-miR-7854-3p, hsa-miR-7977, hsa-miR-8053, hsa-miR-8057,
hsa-miR-8060, hsa-miR-8062, hsa-miR-8065, hsa-miR-8069, hsa-miR-8070, hsa-miR-8071, hsa-miR-8080, hsa-miR-8485, hsa-miR-875-5p, hsa-miR-876-5p, hsa-miR-877-3p, hsa-miR-885-5p, hsa-miR-891a-3p, hsa-miR-9-5p, hsa-miR-92a-3p, hsa-miR-92b-3p, hsa-miR-93-5p, hsa-miR-935, hsa-miR-936, hsa-miR-939-3p, hsa-miR-940, hsa-miR-98-5p
